Kinase: LATS1 (large tumor suppressor kinase 1)
Species: Homo sapiens
Database: KEA3, prePPI library
Content: binding partners predicted by PrePPI

Interacting proteins (1244):
DCLK1, NPHP4, PATJ, SEH1L, DYRK3, SFSWAP, GLI3, PPP2R5C, NPHP1, SIN3A, FGFR3, ADCY6, CDKN1A, RBBP7, EMD, FLNA, PRKCG, ASB8, RPS6KA4, MAPK3, PXN, MAP3K14, IRAK4, CDK13, LRP1,
CHEK1, WEE1, FGFR1, MKNK2, ABTB2, CDC25C, PTPRC, PRKX, ASB7, IRS2, SOCS4, NFKBIA, SPDL1, RPS6KA3, NOTCH2, CGN, ANKRD42, PTPN13, SFRP1, CDC27, MINK1, PPP1R12A, BUB1, ERBB3, NUB1,
LANCL2, SFN, ASB4, RPS6KA2, TERF1, TRIOBP, CCNB1, CDKL1, EPHA8, DDX11, DMTN, LMTK2, CAMK1, TLK2, SPRY2, TNF, LIG4, SKA2, GSK3B, SOX4, CDK1, PRKCA, TAF3, ANKRD36, SUFU,
ACVR1, PRKD2, PSEN1, DKK2, STAM2, TFAP4, GNA12, AGAP7P, SH3D19, ARHGEF2, STAT5A, CRKL, NEK1, APP, RYK, TNKS, PRKN, TAF5, CAMK2B, CCNG2, TMSB4Y, TGFBR2, ADIPOR2, ADIPOR1, CDK4,
MAP3K20, PAK1, CDKN2C, TRIB2, ANKRD65, WWOX, PHLDA3, TUBA1A, PIM2, IBTK, MAP3K11, NFKBIL1, DUSP7, RHOA, IKBKB, CKS1B, ABL1, NFKBIB, CCL11, IFNG, TBL1XR1, WEE2, SIAH2, PRKY, PKIG,
SMARCC1, DAG1, TENT4A, AKAP1, PPP2CA, CLK1, RSPO1, BMI1, CAMKV, MAP2K1, WDR7, NR2F2, ACVR1C, CUL5, CUL3, TUBA4A, MOB3B, RBBP4, NCAPG, GRK5, NOTCH1, FBXW4, AKAP8, BRSK2, CAPZB,
DUSP16, MAST2, DKK4, GNG12, ADCY7, DMPK, NUSAP1, AKTIP, BRAF, IGF1R, PRP4K, AURKA, CDC25A, ZDHHC17, LIMD1, CAMK2D, CBLC, KALRN, ZEB2, DISC1, INF2, RICTOR, GNAI3, EPHB2, TEAD1,
TLK1, SMURF2, ANKAR, CTR9, ESR1, DDX5, CALR, HMGB1, DAPK3, NCK2, ROCK1, MASTL, ZBTB33, APCDD1, STK32B, PTK2B, MAP3K1, ENTR1, PPP1R12B, SHANK1, MBD2, KMT2E, ANAPC5, AURKB, JAK3,
CHMP1A, NUP62, GNG3, MOB1B, RHOU, DRAXIN, SMC1A, PDCD4, TOGARAM1, KRT31, GTPBP4, AXIN2, DAPK1, ACVRL1, GNAZ, FOXP3, AP2B1, CTNND1, ABL2, BTRC, TOP2A, GNB4, WWC2, TSSK3, GNG10,
SIK1, BAZ1B, HCLS1, CXCL12, TUBA1B, SMARCA4, BARX1, MAPK8IP2, SENP2, CHEK2, ATF7IP, CLTC, PPP6R3, RALB, CDK14, AXIN1, CEP120, WDR33, ASS1, CASP8, PRKAR1A, ZFYVE28, CDKN2D, KATNA1, MAST1,
WWP2, NRBP1, SUPT7L, HSPD1, ILF3, FZR1, RAB35, PROP1, PLEKHA1, MAX, PLK4, TNFRSF4, ESPNL, TSSK1B, DYRK1B, EIF2AK3, RHOQ, DNAJC11, PRKCH, ANKFY1, TONSL, DGCR8, ADCY4, EML4, MAP4K5,
WTIP, MAP2K3, MPHOSPH8, DOCK7, AMOT, CCNK, WNT4, PRAG1, KNL1, NEK3, MAPT, STK17B, RPS6KA5, ZYX, RB1CC1, ARHGEF18, YWHAE, STK31, YWHAB, TOP3B, RRS1, GNAQ, SYNE1, JMY, DRD2,
OFD1, ABI3, CDK5, ARPC2, TTN, TESK2, APBB2, NKX2-5, CAMKK2, OS9, SOCS3, GNB1, NFKBIE, PKMYT1, BCL2, LIMK1, FRS2, SCYL2, FKBP1B, PTPN2, CNST, PRKCQ, CDK12, MAP4K1, CSNK1A1L,
ERBB4, NOTCH4, WNK1, MDM2, CDK6, BAIAP2, MMS19, STK36, YAP1, NSD3, SERGEF, BMPR1A, PDGFRA, PDIA3, CAD, MAP3K6, CEP152, DTL, GNAI1, PML, WASL, MAPKAPK5, RBL2, GNB3, DPH3,
WAS, ANKRD37, ARHGAP6, SUN1, PSRC1, PPP1CA, KRAS, COPB1, WNT11, MDN1, PRKCZ, TBL1X, UHMK1, ESPN, STK38L, LRP6, POLDIP3, TANC1, SETD2, MOB3A, CLK4, KSR1, ADNP, ERBB2, NF1,
TUBB2B, SRMS, YES1, SOX17, CDK10, TLE1, GNAI2, DICER1, BUB1B, SIRT1, STK3, NDC80, CD2AP, STKLD1, PTK6, MAPKAPK2, ESYT2, TSC2, ACAP2, SRP9, ETS1, PRKAR2B, TAOK3, USP9X, GNAL,
CDK17, EIF2AK4, HSP90AA1, MACF1, CLK3, PTEN, CDK18, TEX14, CNKSR3, ANKRD28, NEK9, HEXIM1, GAK, CITED1, MAP3K8, AHCTF1, ACTR3C, CCDC88A, PRKAA1, PXK, SEC16A, YWHAG, CSNK1G3, MAP3K13, STK40,
TSSK2, CCNG1, RAD50, PPP2R1A, CUZD1, PAK5, SRSF1, REC8, SH2B2, INPP5K, NDUFS4, ZAP70, H2BC13, CREBBP, CDC42BPG, NCOR1, CEP131, BMPR2, MAK, PKIB, ARF6, RIPK1, KDR, REN, MYO16,
GRK1, AKT2, ACVR1B, APC, KIF18A, PSKH1, SRPK2, NBN, BDKRB2, SLF1, MYLK3, CIDEA, IRAK2, MAD2L2, CCNYL1, BMP2K, SOCS2, MAP1B, CTNNBIP1, APOA1, ATM, NLRP12, JUN, GRK3, MAP2K6,
PSMD10, CD4, PCM1, PRKCE, IL6ST, MAP3K4, CABLES1, DYRK2, MESP1, FBXO5, RHOB, TEAD4, CCNF, TSSK6, PKP4, GNAS, CCND1, KIRREL1, SOX7, EHMT1, PHKG1, PSMD1, ULK2, MAP3K12, PRKD3,
LIMA1, CDK7, AR, MAPRE1, YWHAH, TRPM7, DNAJA3, PTPN14, DLGAP5, RPS6KL1, NINL, MOB1A, IL10, MDFI, BUB3, KIDINS220, FEM1A, EP300, CAPZA3, MAP3K3, EPB41L5, CLK2, TAF8, SRPK1, MAPRE3,
LYST, RND3, BARD1, SIPA1L2, EVL, TSC1, NDFIP2, RSL1D1, TXN, SORBS2, PPARG, TCF7L2, MXI1, MESD, PRKAB1, HDAC6, YWHAQ, WIPF1, KATNB1, SRCIN1, GHR, RAD21, FLT1, PRKAG2, PDPK2P,
MAP4, SH3BP5, ANKRD49, TRAF4, PRKG1, GSN, ACTR3, TRIM28, SLIT2, CCNT1, SAV1, TRIO, EPHA6, CENPE, SMAD2, SPTBN5, FEM1C, ADCY10, RELA, BCL3, EGFR, RHOF, RARA, SPTB, DRD3,
CAV1, ARIH2, EGFLAM, SCO1, GCGR, ARRB2, RIPK2, TPD52L1, FKBP4, HMGXB4, NHERF1, MELK, PLK1, WWP1, APPL1, MIB1, ULK4, NFKB1, STK33, MAP4K3, CDK20, UBE2I, SLK, MAP2K7, RAB14,
PLK3, CBY1, LIF, INSR, MAP2K5, PRKD1, FER, CDC42BPA, MYLK2, USP39, RIPK3, NEK4, PAN3, RPS6KA6, POMK, CSNK2A2, RSF1, FBXW7, STAT3, FRZB, CEP192, SORBS1, H2BC18, LRRK2, MAGI1,
ATXN1, DDR2, RIOK3, CDC14A, SRSF5, PPP1R13B, ACVR2A, CSNK2A1, KIT, ARPC1A, NUAK2, JAK2, ITCH, SPRED1, STK35, HSP90AB1, SPC25, NIM1K, SUMO2, EIF4B, LATS1, HSPA5, PLK2, ANKIB1, NEDD4L,
CDK2, HDAC2, DLG1, CHD8, PPP1R27, MAPK15, MOAP1, PIK3R4, IL11, NEDD9, NEK10, PRKAR1B, DGKZ, CBLB, ATR, LDOC1, TRAF2, TAFAZZIN, SRSF10, SMAD3, CLASP2, PTPRA, HBP1, CDC42BPB, KHDRBS1,
GRK4, ALB, TFIP11, PARP1, MNAT1, GAPVD1, AHR, HHEX, ANKRD27, MAU2, ANKRD17, NFKBID, PPM1D, MED12, EIF2AK2, RDX, STK26, NUAK1, CDC42, CSNK1G1, CILK1, MAPK12, MAST4, SYK, ANKRD13C,
CUL1, WNK2, SIK2, GNG13, FOXL2, BRCA2, GNAT1, CCNY, PDCD6IP, TNK1, NPAT, SMC3, MTOR, STRADA, SUMO1, NEK11, ASZ1, OSM, ATF1, TJP2, MAPK14, CLASP1, GADD45A, UBD, MIF,
SMAD1, GNB2, CCND2, TAF2, TGFB1, TACC3, GRB14, RCC1, RAF1, FGFR4, G3BP2, WWTR1, SOCS5, ANAPC10, RAB6A, TRIB3, NCAPD3, TEC, AGRN, CDK8, TAOK1, PKN3, AKT3, ING4, BRSK1,
RBL1, SOX2, GAS2L3, TP73, TSPYL1, TRRAP, FN1, PTK2, FOXO1, FGFR2, TANC2, SPTAN1, ULK1, CCND3, PTPN11, STAG1, CTNNB1, SPTBN4, OXSR1, NUMA1, MAPK8IP3, GNG5, THRA, H2BC15, PPP1R11,
YWHAZ, DIAPH1, PDPK1, HTRA2, CREB1, KIF2A, CNTROB, CAMKK1, EHMT2, STK38, SHC1, FMN1, TERF2, BCAR1, GOPC, GAS7, MAP3K10, CABLES2, RPS6KB2, PPP1CC, LIMK2, TRAF6, KDM3A, BTG3, LATS2,
AAK1, CRK, NEBL, ALK, XIAP, INVS, ADD2, PICALM, DSTN, CLINT1, PARD3, TRH, SMURF1, ITK, GAB1, MITF, SPRED3, TAOK2, HIPK3, STK4, CD44, SNX13, CSNK2A3, PIM1, ADD1,
GHSR, HSP90B1, BRCA1, CDC7, ZWINT, DAPK2, CYLD, DAXX, HDAC1, CCL24, SNCAIP, DCLK3, ARAF, ASIP, WDR11, PEA15, TUBB2A, ANKRD10, PPM1A, DCUN1D1, STK32A, JAK1, SORBS3, ERBIN, POT1,
SBK1, TTBK2, RASSF1, TUBA8, IKBKE, MTBP, PHKG2, USH1C, GALNT1, TNKS2, HACE1, PPARGC1A, STAM, KIAA1549, PRKACA, VRK3, JUP, CSNK1G2, SIK3, RND1, CCP110, PRKAR2A, WDTC1, IL6, LZTS2,
TNIK, TUBA1C, PLK5, PRKAB2, CELF1, ARPC1B, EPS15, AJUBA, CBY2, CDKN3, LRP5, FSD2, MATK, MAP3K7, PIN1, PPP6C, CDC23, TUBA3E, SPRED2, GABPB1, CDKL2, PAK4, CDK11A, GRK7, SOCS1,
MAP3K19, ABI1, CHUK, FBXW11, LECT2, ADCY2, ADRB2, SGK3, PAFAH1B1, RAPGEF3, ACVR2B, UACA, PINX1, ANKRD36B, TRIB1, SYNE2, WNT5B, MADD, CAND1, PRKG2, MAST3, LCK, PAK3, ROR2, CXCL8,
SRGN, DKK1, CDKL3, SMAD4, MAPK9, ERRFI1, STXBP4, SKP2, PRKCD, ASB10, CDK5R2, PRKDC, SLC30A7, PTPRE, ALPP, CDK11B, PTPN1, LYN, OGA, MAPK8IP1, TP53, TOPORS, SGK1, POM121, DYRK4,
NCK1, CDC42EP5, PDGFRB, MYC, EIF4EBP1, CDKN2B, BCORL1, HIPK4, SRSF6, ARPC5L, STRN, AVIL, PAK6, CSNK1D, ADCY3, NEDD4, SGO1, TRAF1, STAT1, KMT2A, CAMK1D, GHRL, NDFIP1, STK11, IRAK3,
SLC30A4, EIF4G2, BCOR, STK39, CDKN1B, CDKL4, MAPK6, ASB15, STUB1, PSKH2, CDK15, ADCY9, CTCF, BTK, MYLK, AGRP, RARG, GRB2, NEK6, CCNA2, TLN1, PIK3R1, GIT2, ELAVL1, TNRC6B,
SMAD7, INPPL1, NEK8, ANAPC4, MAP3K5, CPAP, MCC, ARAP1, SIX3, VIL1, CCL26, MAP3K21, PALS1, UBE2L3, MRE11, STAT5B, ERN1, ARPC5, MKNK1, TSSK4, PRKAA2, TNK2, MPHOSPH9, MAPRE2, GNAO1,
TUBB6, HSPA4, SMC2, SMG1, BIRC5, RB1, EPB41, PHIP, CDK5RAP1, RAD23B, TEAD2, CAPZA2, DNM2, CDK16, CASK, EPHA1, PSMD4, PKDCC, CAMK2G, SNRK, SNX6, NPM1, TACR1, CAMK2A, ADCY1,
WAC, CDC42EP2, NTRK3, TYK2, RAC1, GRK2, STK25, MAPK1, FEM1B, PRKACB, AKT1, GCG, CUL4A, AURKC, MAP3K2, SOCS7, PPP1CB, PEAK1, CCNB3, CDK5R1, STRADB, VAV3, TGFBR1, MYCBP2, SPTA1,
PABPN1, RAC3, CASP3, WWC3, TPR, STAG2, ZRANB1, SCYL3, NCAPD2, PILRB, PRKAG1, PACSIN1, CFTR, ABI2, GOLGA2, GABPB2, PLEK, HOOK3, SSX2IP, STK32C, HEXIM2, DYRK1A, SOCS6, TUBB4A, MOB3C,
NEB, CAPG, MAP4K4, MORC3, PINK1, GTF2H1, GNG8, SMAD6, WASF1, CUL2, GNA13, MAP4K2, GPS2, TUBB, ADAM17, NLK, CAPZA1, TAX1BP3, PIK3R3, MAPK8, SRC, ADCY5, RBM14, PKN1, DSCC1,
MARK1, MOB4, HCFC1, STK24, CCNE2, KIF23, AGAP5, RASA1, CAMK4, VCP, CEP76, RAB5A, AGAP6, RGS3, ZW10, CEP20, PDLIM5, NSL1, FAF1, GSK3A, EZR, CSNK2B, STK17A, CCNT2, MARK2,
CIT, PNCK, INPP5D, BMPR1B, NIPBL, DKK3, ERN2, NF2, GRK6, SEPTIN2, DST, CCNB2, CELSR2, MOS, ARL8B, ROCK2, ADCY8, CHRNA3, MARK3, HP1BP3, TTBK1, CENPF, PAK2, NEK2, IRAK1,
DCAF1, GRB10, EIF2AK1, ARHGAP17, PRKCI, PKN2, RNF4, CDK9, SMC4, PDS5B, PRKCB, NUP43, HIPK1, CCNA1, RPS6KC1, B2M, MEN1, RAC2, WWC1, SPTBN1, MLXIPL, CCNE1, NPR1, PKIA, SHROOM2,
MAGI3, PFDN5, TBCK, GSC, AMOTL1, MARK4, FYN, FKBP1A, RPS6KA1, NLRP3, SKIL, RBM5, TAF1, EPHB6, PIM3, ANK3, ASAP1, CSNK1A1, ARL8A, TTK, MAPK4, PRKACG, MAP3K9, DAB2, MLLT1,
KANK1, SRF, RPS6KB1, NUP205, SFRP2, ILK, INPP5J, CDKN2A, ZFYVE9, PIAS2, TAB2, SCRIB, CSNK1E, TUBB4B, HIPK2, CDC37, VAV2, NEDD1, TP53BP2
